Compounds and their targets, DGIdb
Organism: Homo sapiens

TRIAZINATE: APP (NCI)
ALZT-OP1: APP (TTD)
AAB-002: APP (TTD)
GSK933776A: APP (TTD)
UB-311: APP (TTD)
ACI-24: APP (TTD)
CSP-1103: APP (TTD)
SCYLLITOL: APP (TTD)
V-950: APP (TTD)
AD-03: APP (TTD)
NI-101: APP (TTD)
FRM-0962: APP (TTD)
AN-1792: APP (TTD)
SAR228810: APP (TTD)
FLORBETAPIR F-18: APP (TTD)
Pepticlere: APP (TTD)
DWP-09031: APP (TTD)
Affitope AD-01: APP (TTD)
11C-6-Me-BTA-1: APP (TTD)
Anti-N3pG-Abeta antibody: APP (TTD)
PTI-110: APP (TTD)
PRADEMAGENE ZAMIKERACEL: APP (TTD)
AAB-003/PF-05236812: APP (TTD)
MER-5101: APP (TTD)
NN-818: APP (TTD)
11C-AZD-2184: APP (TTD)
METHYLINOSITOL: APP (TTD); PSENEN (TdgClinicalTrial); APH1A (TdgClinicalTrial)
CAPROSPINOL: APP (TdgClinicalTrial)
AD01: APP (TdgClinicalTrial)
EXEBRYL-1: APP (TdgClinicalTrial); MAPT (TdgClinicalTrial)
GSK933776: APP (binder; ChEMBL, TTD)
ADUCANUMAB: APP (binder; ChEMBL, TTD, TdgClinicalTrial)
PONEZUMAB: APP (binder; ChEMBL, TTD, TdgClinicalTrial)
BAPINEUZUMAB: APP (binder; ChEMBL, TTD, TdgClinicalTrial)
GANTENERUMAB: APP (binder; ChEMBL, TTD, TdgClinicalTrial)
SOLANEZUMAB: APP (binder; ChEMBL, TTD, TdgClinicalTrial)
CRENEZUMAB: APP (inhibitor; ChEMBL, TTD, TdgClinicalTrial)
LECANEMAB: APP (inhibitor; ChEMBL, TTD, TdgClinicalTrial); APOE (PharmGKB)
VALILTRAMIPROSATE: APP (modulator; ChEMBL, TTD, TdgClinicalTrial)
TRAMIPROSATE: APP (modulator; ChEMBL, TTD, TdgClinicalTrial)
